GOBP_REGULATION_OF_SODIUM_ION_TRANSMEMBRANE_TRANSPORT
Mus musculus, MSigDB 2026.2.Mm, GO biological process

regulation of sodium ion transmembrane transport

Exact source: GO:1902305

Members (46):
Agrn, Ank3, Arf1, Atp1b1, Atp1b2, Atp1b3, Atp2b4, Bpifa1, Bpifa5, Camk2d, Cav3, Chp1, Cnksr3, Commd1, Dmd, Dnm2, Drd3, Fgf12, Fgf13, Fxyd1, Fxyd2, Fxyd3, Fxyd4, Fxyd5, Fxyd6,
Fxyd7, Gper1, Kcnq1, Kif5b, Nedd4l, Nos1, Osr1, Pcsk9, Prss8, Ptpn3, Rangrf, Scn1b, Scn5a, Slmap, Snta1, Stk39, Tesc, Tmem168, Wnk1, Wnk2, Wnk3
